Relations of Homo sapiens BUD23 in MSigDB transcription factor motif sets, through Pathway Commons

BUD23 has its expression controlled by NHLH1; OR5I1; TCF3.